# HSPB1

Organism: Homo sapiens
Source: Harmonizome dataset Pathway Commons Protein-Protein Interactions
Set type: interacting protein
Association: protein-protein associations from low-throughput or high-throughput protein-protein interaction data
Measurement: association by data aggregation

heat shock 27kDa protein 1. The protein encoded by this gene is induced by environmental stress and developmental changes. The encoded protein is involved in stress resistance and actin organization and translocates from the cytoplasm to the nucleus upon stress induction. Defects in this gene are a cause of Charcot-Marie-Tooth disease type 2F (CMT2F) and distal hereditary motor neuropathy (dHMN). [provided by RefSeq, Oct 2008] (NCBI Entrez Gene Database, 3315)

Genes (2496):
CRYBB2, AURKA, PTPRD, CDC73, MSH3, FRMPD4, CACNA1G, MKLN1, ACTN1, CS, BCL2L2-PABPN1, SPTBN1, SUPV3L1, S100A6, LGMN, QKI, ACACB, UBL5, FLNA, SRRM2, DIP2B, RYK, EIF5B, H4C6, MAP3K5,
SACS, SPECC1, DTYMK, ARG1, CDIPT, NTPCR, KBTBD6, RPS13, DHX36, HNRNPCL1, NDUFA5, PALD1, CDK17, PPIF, MTHFD1, VAV2, FARSA, CAMKK2, LRRC15, DACT1, PSMD3, KIFBP, MAGEE2, MAP1S, DUSP15,
ITGA11, SPATA24, MAP2K4, YWHAH, TPM2, CAB39, RPL27, PARP4, MLKL, USP1, PRKG1, PUM1, LYAR, DDX6, SRRM1, PRP4K, EPS15, SHOC2, RPS15A, LARS1, TUBGCP2, UCHL5, AARSD1, RPL21, TMPRSS11A,
APPL1, ZBTB18, ORC3, AQR, TECR, DDX51, DDX21, RPS4Y1, SEPTIN9, ABCA9, BPTF, NDUFS3, SMU1, NCBP1, AKAP11, CDC42EP1, DDB1, PDIA5, CNOT10, UQCRFS1, TUBA3C, GSDME, GNA11, SRP9, SMC2,
RPL27A, H1-0, DNAJA1, HACD3, RNF2, GMPS, NRDC, YBX3, ARFGAP1, RCC1, BBS9, ATG7, ANP32A, ZC3HC1, SMTN, EHHADH, ZNF121, GTPBP4, PAIP2, XIRP1, BAG2, RBM45, RPRD2, USP12, SDHB,
SF3A2, DSC2, GABARAPL2, H1-3, UBC, MPRIP, RAB2B, H2BC9, LIMA1, ECH1, PRKAB1, HSP90B1, GPS2, TUFM, RANBP9, DOK1, RCN2, CSNK1A1, SNX3, TCF12, DMWD, MAPKAPK2, PLG, PIN1, PRR11,
TAF15, PREX2, FYCO1, TUBGCP4, SRRT, KLF10, RPS6KA6, DRG1, HBS1L, FOXC2, TRAP1, ABCA1, NCLN, DHX15, DAPK3, IDS, CAMSAP3, CDK5RAP3, HIC2, ELOB, PPM1A, MOV10, EFNB1, TSR2, ACAD9,
PIK3R3, NDUFA2, EIF3G, PELP1, RPL36, CNOT1, DIMT1, TF, GTF3C3, PTGES2, ANKAR, EIF4A3, FAM27E3, SFXN1, RPL31, ATP5ME, ESD, PPP2R1B, KIF20B, RAB10, ATAD3A, TRPM1, CPSF7, MYH11, ERH,
S100A8, NUP37, GTF3C2, DCTN1, FEN1, STK10, CNOT11, ERO1A, EIF4G2, TENM2, HNRNPAB, EXOSC1, CFTR, F7, GPR158, PRKAR2A, U2AF1, LSM2, SNRNP48, C4A, FSCN1, HNRNPA1, YARS1, DCPH1, CORO1B,
GPC6, CAND1, HSPA4, YES1, UBE2S, CAP1, LRRC59, RPS26, SARS1, TAGLN2, U2AF2, RPL35, NUP98, ARMC8, NAP1L4, ALDH1B1, WNK4, CELF1, HTATSF1, OGT, SCIN, ATP5PO, ACTA2, STAG1, TNR,
GABRR1, GTF3C1, ACTR2, DCD, H1-1, GNB3, VAV3, FLNB, RFC3, LBR, IPO7, FLOT2, RTN4, RAC1, PPP2R3A, KLHL12, CTSB, INPPL1, COPG1, CBFB, EEF2, RBM3, PSMC2, ASPH, ITGA5,
SEC23A, FBXO22, PELO, UBN1, IKBKE, SIK2, TUBA4B, SEC31A, CLINT1, PKM, BASP1, RPL5, ANAPC7, NUP88, POLR3E, CBX3, EPHB4, TTC9C, RAB1A, NR2C2, DCXR, MSH5, FERMT2, PCMTD2, SLC25A12,
EIF4H, EBNA1BP2, LTV1, MYH9, NUP93, TRAK1, UNC80, LDHAL6A, DHX30, HIRA, ATG4A, EIF4A1, CSTF3, NAV3, USP24, PHLDB2, PYGB, TIMM50, SMARCA4, SGO2, TWF1, HSPB8, UBE2Q1, H2AC13, EEF1G,
RNF114, MARK4, GSK3B, RPL10, PSME3, RBBP4, RFC5, CNTN5, C18orf32, BCR, SRPX, ITGAL, NOP2, ANKFY1, APOB, NUP107, XPO1, DYNC1LI2, ITPK1, MAP7D1, SUCLG1, RAE1, NOLC1, YAF2, UBE2V1,
TXNDC5, MYO1B, KTN1, BZW2, TMTC2, MATN4, CDC23, ANKRD17, ANKHD1, CCT8, NELFB, SMAP1, RPLP0, SNRPE, PLA2G4A, CNP, CLEC4M, NDUFA9, TUT4, IMPDH2, TRMT1L, MATR3, SOS1, SVIL, SNRPA,
TUBB1, KMT2A, PTPN11, GYG1, MCM3, SLC25A22, SNCA, ATP5MF, NDUFS1, ARID4B, CHAF1B, INTS8, DDR1, XYLT1, AGO3, LARP4B, SMARCB1, DGAT2L7P, PPIB, NDUFB4, PPIA, CDK2, LIN7A, PHF6, PSMA6,
RCBTB1, IGF2R, PCP4L1, OPA1, ALDH9A1, INPP4B, CSNK2A1, EXOSC10, EIF3K, KMT2D, UBA1, PRPF39, PLOD2, NACA, UNC45A, UBAC2, RACK1, KRT31, PRMT5, TRIP12, PCMT1, RBM14, ATP5F1C, LUZP1, TSN,
TBK1, PAFAH1B1, GATA1, RPL3, LRRFIP2, SEC61A1, PPM1D, PRDX1, PI4KA, TTN, HEATR1, PSMA3, AP1B1, TUBA3E, POLR1A, PPP2R3B, ALDOA, VDAC3, TUBA4A, CHMP2A, VPS45, SERPINB13, MRTFA, ENO2, AFG3L2,
PUS1, EIF4ENIF1, HNRNPH2, DYNLL2, CALB1, PABPC1, MRGBP, SERPINB5, KIF4A, CDC37, NUDT3, TSC22D1, ASB4, RPLP2, HMGCS2, BCLAF1, CLPB, PPA1, RAB3C, IK, USO1, TENT4A, RPL15, NXF1, HTRA1,
PRG4, RBM25, VASP, SMARCA5, TMEM131L, HSPA1B, LTN1, PLK1, GLUD1, MAPRE1, CHERP, WDR77, ABCB7, HSP90AA1, GDI1, ROCK2, MARS1, SNX2, ADNP, CHLSN, KRT10, PTPN23, H2AC19, NFIL3, C1QBP,
H3-4, SCRIB, VIPAS39, ARID5B, TUBA1C, RRBP1, NUP210, KRT8, INPP5D, CSNK2B, RPS6KA4, KHDRBS1, PALLD, PAFAH1B3, BAG4, TNS2, CDV3, EIF2S2, MYL12A, SMYD4, SIPA1L3, DOCK1, TNIK, RPS8, NBR1,
RPL7A, KPNA3, CFL2, FASTKD4, TJP1, YME1L1, CTSH, ERCC1, STON2, DCAF1, ABLIM3, FER, CYC1, PSMD1, ZCCHC8, WDR83, ECSIT, HNRNPH3, CTR9, CKMT1A, FAR1, SENP3, DNAJB12, RPS20, NAT1,
SEPTIN7, ALYREF, CACYBP, DYNLL1, ITSN2, GSPT1, SMARCE1, EGFR, FRG1, ESYT1, THAP1, DPF2, VPS13A, TBL1XR1, RAD18, PRKAR1B, NFKB2, SRSF9, MED14, ALDH8A1, NFKBIA, HSPD1, ZNF354B, ARPC1A, ACTB,
LRWD1, TUT1, NHERF1, NEDD8, MRPS25, RAB15, TSNAX, GULP1, HIP1, KPNA1, CAD, HADHB, DAGLB, NPR1, WSB1, TAF12, RRM1, HSPA6, GATAD2A, P4HB, TJP3, HBG1, AHCYL2, CCT7, PRKD1,
KIF2A, YWHAZ, RIMS2, MED12, NPM1, GP1BB, RPS2, ETF1, CHUK, RPL17, EHD4, EXOC3, COL17A1, QPCT, SMN2, VAMP8, DNM2, FZR1, HBA2, USP48, CDC5L, MELK, CROCC, PDCD7, RPS28,
DENND6B, MCTP2, TRUB1, SPRR1A, ST6GALNAC6, CPS1, CD2AP, SF3A1, CRKL, TPM1, EXOC2, ITGA2, AKAP8L, MAP7, PYCR1, PSMC5, DSP, IDH3B, CAPRIN1, COPS6, NCAPD3, PDXK, KPNB1, HNRNPM, MYO5C,
BCL7C, IQGAP3, NBN, CSF1, PPP2R2B, MYCBP2, CLTCL1, RPP30, NCAPD2, PIMREG, DDX42, MAPKAPK5, H1-4, AKAP9, SETX, RB1CC1, SMARCC1, POLD1, APEX1, MYL3, GTF3C5, IL1B, ALB, KYAT3, IGKC,
PRKAA2, DES, EXOC7, HSPH1, SNRPC, MAPK14, TMED10, TPP1, DNAJA2, CNDP2, ANP32B, IPO4, CPNE3, SUMO1, DHX8, NIPSNAP2, RPLP1, PTBP3, HBB, YBEY, ATG4B, TARS1, SEC31B, ADAMTS20, TUBG1,
CORO1C, PKP3, PML, RBM4B, LUC7L2, CBLB, HERC2, FKBP1A, DSG1, KRT2, S100A7, AAK1, AHSG, YEATS4, MAP2K2, UBE2M, RPL6, GRB2, GNAI1, AP2B1, RBM34, HNRNPA0, ZBTB1, DDX1, TNK1,
CALM1, GNB2, MED31, FRMD6, RNF17, HYOU1, PHB2, GTF2B, MYO15B, MIF, FYTTD1, LMO7, SUMO2, TNF, SRP19, PGAM1, WDR11, PRDX4, SEC11C, P4HA2, CDC20, QPCTL, BEND5, ITGB1, ATP2A3,
PDLIM7, SIM2, PRPF38B, AIMP1, ZC3H7B, SDHA, QDPR, TUBGCP3, IARS1, XKRX, EXOSC9, SPEN, ATG16L1, EEFSEC, PPIH, ACTN4, EIF2AK2, BID, CARD10, BCAR1, NOS2, PRPF3, RBM12B, ZZEF1, HSPA5,
GM2A, IGHA1, PPID, PXN, VRK1, NUP214, CCT5, RPL38, NARF, PRPF19, SNRNP40, RBMX, SH3RF1, MYH13, RPS18, TCERG1, SH3BP4, CAMK2D, GSTT1, PABPN1, NUP153, HNRNPL, SAR1B, GNA14, LRRK2,
TIMM44, CRYAB, CRYGC, VDAC2, CDK12, RPL23A, LONP1, IL16, HERC1, HK1, PRPH, TARDBP, FBXO2, YWHAB, TOMM34, DHX9, PSMB5, NAIP, MYO1D, PES1, RBM39, SNRNP200, KRT19, SLIT2, RPS9,
PSAP, TTC27, HIRIP3, TSG101, NUP188, AHNAK2, CHTF18, RPS3, ARMC10, ABAT, TRIM45, ACTC1, CRYAA, HNRNPK, RPS26P11, KPNA4, PGD, EIF3D, EIF2B4, ALDH2, RPS6KA1, NR2F6, PPP6C, CEP170, MFAP1,
RUVBL2, RPL22, ANXA11, SRP54, DNAJC10, CNOT3, EPS8L2, FAU, NSMAF, RBBP6, NOMO2, MAD1L1, RPTN, EIF3A, EPC1, STAT2, KRT82, MLEC, NME2P1, UBE2I, SNRNP70, PSMC1, ETV3, DIDO1, STK3,
AAMP, TEX15, UBR5, MYH2, MAP2K7, ZNF281, MAP1A, STAB1, NUDT1, ALDH16A1, ENO1, BAZ1A, STK4, PCBD1, CAPNS1, PAICS, ZC3H18, ACTBL2, DHX16, AKAP1, TMEM33, DNAJC13, SSB, JUN, DDX19A,
SRSF2, COPS5, RAI14, PHF5A, KRT6C, CTNNA1, CUL9, BOLA2, DIRAS2, PPP2R1A, SND1, RPS7, EHMT1, CALML5, H3C2, WDR36, TOR1AIP1, RPL28, PCCA, EPB41L3, AHNAK, DSC1, KIF2C, DDX24, RFX1,
SYK, RBM15, RAB35, RING1, CALCOCO2, MMS19, RPL34, NDUFA10, HNRNPUL1, IGHM, FANCM, NOC3L, PBRM1, LBX2, EFTUD2, TUBB, HMMR, KRT5, PPP3CB, UBTF, MLH1, TXN, PIK3R4, CHEK1, SRP68,
TP53BP1, MYDGF, ZBTB40, SEC24B, BYSL, ACADM, FOXK1, PEX19, DPM3, ACAA1, MAP2, BUB1B, PDS5B, EXOC5, NOM1, ERP44, NCOA7, NIPSNAP1, GOLGA7, ATP2B4, KBTBD3, BCAS2, RPL35A, ATXN10, PPP3CA,
GSTP1, EIF3I, SPATA31H1, EZR, RBM4, CRK, PURA, SOX2, SIK3, IRAK1, HNRNPH1, GALK1, NUCKS1, MAP1B, CSTA, HSPA8, CDH1, DNMT1, INSM1, IGF2BP2, UBE2O, NCOR2, PRKAA1, ARGLU1, THOC6,
KIF27, HOXA10, LDLRAP1, MRPS11, THRAP3, RFX7, GRPEL1, UBE3B, CDK3, PGK1, SFN, PPP1R12A, NEK9, KIAA0319, KRT80, CDCP1, SSRP1, ARHGEF1, ZYX, CEP57, PPP1R9B, DOCK2, MAPKAP1, NME2, TIA1,
PICALM, ERAL1, NSDHL, ZFHX3, KRT78, RPL4, F13A1, UBAP2L, STIP1, PHLPP1, ALDOC, KPNA2, MCM2, TMEM160, RBMXL2, ETFA, PLRG1, TRIM33, HSP90AB2P, SUPT16H, AP2A1, TBC1D2B, BIN1, DDX5, CTTN,
FLII, GPC4, AKR7A2, UCHL1, MDM2, PFKP, EPRS1, PRKCD, EIF3E, MED4, VTA1, PGM2, NUF2, TUBB6, KIF21A, FKBP4, TTBK2, NDUFAF3, POLR3A, PCF11, NUP155, PDCD6, LRP1B, ATR, KYNU,
TNPO2, UACA, ESR1, PDHA1, KARS1, TMC1, MEMO1, TMPO, UBA5, ELFN1, FAM120A, ERCC4, SPECC1L, SART3, HNRNPU, TUBB3, TEX2, SDF2L1, GAPDH, KDM1A, DYNC1H1, TPH1, HSPBP1, NUMA1, MARK3,
CBL, HSD17B10, PRMT1, RPL13, GUK1, TTK, PLEKHH1, IMMT, RRP36, SMC4, RUNX1, DLAT, INTS3, PTCD3, YLPM1, DBN1, MDH1, ACSM3, FLG, HSPA1L, AZI2, PIM1, PIK3R1, ATP1A1, CFL1,
CENPV, DTD1, CDK9, NR2F2, PEBP1, AP2S1, CALU, FARSB, SNX19, DPYSL2, ECPAS, DRC4, UGDH, ZMAT5, GGH, RPL18A, MBD3, POF1B, CPSF3, ATP2A2, PRCC, H1-10, DYNLT1, PPP6R3, DBR1,
GEMIN5, MPP2, XPOT, DDX39A, RANBP1, RPA1, SFI1, SQOR, AASS, NOL8, PTBP1, RSL1D1, DDX52, KRT1, IGKV1-5, HMGA1, SERPINB3, ACSL5, ENAH, TSLIG3A, PRKCSH, TDG, WFS1, RAB11A, SHC1,
TUBB8, NAT10, GABARAP, ERP29, MRPS14, SSBP1, NEXN, SNRPG, FLCN, ACTR1A, RPS14, BAHCC1, SPR, CELF2, PMVK, ARCN1, AP2M1, SNRPF, MTAP, ZNF106, KALRN, LAMB2, KRT6B, PIGK, MRPL19,
PSMB7, ERC2, IGF2BP1, MAPK8, LYPLA2, RARS1, CDC16, HDAC1, EIF3H, DLD, H1-2, ARHGEF17, DNAJB1, KHSRP, EIF4G3, INTS12, ACP1, LCN12, AXIN1, HECTD1, AGO1, XRN2, TBL2, HSPA7, HMGB1,
SLC16A1, RPS25, PSMA4, PPP3R1, KRT27, CFAP91, CAVIN1, ELAVL1, CAV1, CCNB1, AGK, UBE2K, IKBKB, RPL24, UCK2, PFN2, KEAP1, LMNA, HDLBP, CLIC1, EXOC1, H2AZ1, SFPQ, ANAPC1, MYLK2,
PYGL, AARS1, SKP1, SRSF1, USP4, NPC1L1, COPS3, FTO, SUB1, EPDR1, SLX4, IQGAP2, TGFB1I1, SF3B4, RPS5, SNHG32, PRRC2C, POLE, ILF2, BTAF1, PAXIP1, FOXK2, APOBEC3B, FZD10, BRD2,
RPL37A, CHCHD3, OAT, RPL8, GSTK1, PUF60, DDAH1, FHL2, FLOT1, NUAK1, DENND3, PGM3, ATG3, BRD4, SDCBP, MME, TRA2A, POGZ, DPM1, TM9SF1, WIPF1, APOE, WDR48, IQCB1, VTN,
BRD7, LARP1, DHX58, SF3A3, ERCC6L, CKAP4, PCBP1, PPFIA1, TMED9, SLC3A2, COPE, ARPC4, APC, SQSTM1, COQ8A, SERPINA1, AFG2B, DNAJB6, DDX47, RPL18, SMURF2, PCCB, HELLS, NSUN5, ACOT8,
PDCD10, SGPL1, POLR1C, ASB17, PAWR, SH3BGRL2, CYBA, H3-3A, SLX4IP, KRT76, PSMA2, EEF1D, KCNH2, KRT9, GCN1, EP400, ANXA3, HSF1, DDX17, RIF1, DEPDC7, ATIC, RAB39A, KRT14, RPS24,
MAGOH, MTREX, GNAI3, PPIL1, ABLIM1, TRMT2A, PRKAB2, GFPT1, SLC5A3, MAP4, AGL, HSD17B4, RAF1, AP3D1, CSTB, LYPLA1, APBB1IP, STRBP, STXBP1, SVOPL, SRSF6, RAP2B, SRP72, PPP2R2D, RAP2C,
S100A2, ADGRV1, UBE2NL, SYNE1, HAUS7, MYBBP1A, EIF5A2, CUL1, IRAG1, SUGT1, PKN2, ASPRV1, TRIM29, WIZ, FAM234A, TLN2, SNRNP27, SCYL2, LIN7C, TPI1, FASTKD1, CCM2L, RPS6KA3, EMD, RBBP5,
CEPT1, TPM4, MYO18A, ANO5, ILK, RBM7, AP1G2, TAOK2, PTPN1, PHLDB1, PSMB3, POLR3D, VAPA, PRKDC, IGHG2, CLTC, CDC14A, CTNND1, GNAS, PTPN14, DNAH8, ATP5F1B, CCT6A, MTDH, GTPBP1,
IGF2BP3, MAGED1, SUCLG2, CWC15, VPS51, DMAP1, NCOA5, SMC3, RANBP2, PRKAG2, HUWE1, FERMT1, SCN3A, PFN1, RBM28, EEF1A2, RPL10L, RPS29, MAP1LC3B, YTHDF2, GSN, CTSA, MYO6, SUGP2, DLST,
WDFY3, SMARCD1, MTRF1, AZGP1, ITGA4, MAG, TPM3, TNPO1, ERCC3, ARL1, DAP3, RFC4, CCT2, ACLY, CHTOP, ATM, CSNK2A2, BICRA, LRRC40, MUC3A, RUNX2, MED12L, MBNL1, CD59, NCAPG,
ARF1, KLHL40, XPO5, FANCI, RPS10, PLOD1, PDCD6IP, GIPC1, MTA3, GPI, SDF4, SRSF4, DNM1L, PCNT, STAG2, UQCRC1, MYO9B, PSMC6, RPL19, GNL3, GFAP, PRDX3, THBS1, HNRNPUL2, CAVIN3,
SNRPB2, ARHGEF2, RNPS1, BRD10, TIAL1, SLC25A10, PRPF6, TNRC6B, CLPX, MRPL43, EPN1, MCM4, PSMD13, RAVER1, RFX5, PSMA1, KTI12, STUB1, ATP5F1A, FUBP1, PSMD12, MRTO4, NF1, TANK, GPRASP2,
RPS12, MTHFD1L, XPC, TIAM1, ARHGAP1, ANXA6, UQCRC2, LCE3A, YAE1, USP9X, WDR18, VSIG8, HOXB5, AMOT, ELP1, COPG2, DIAPH1, BUB3, SRP14, FERMT3, EIF2S1, IGSF21, CSNK1D, CNTNAP2, TCF20,
YBX1, MACF1, SACK1H, TBKBP1, NUP50, CLP1, ACO2, DDX18, CKAP5, H2BC21, RTCB, KRT33B, LAS1L, MIDEAS, ACAT1, CLASP1, KRT24, SAMHD1, CIZ1, ARPC5, INTS13, FUS, GAK, AHCY, SNAPC4,
NIBAN2, SMARCC2, MAST4, PARP1, POFUT2, RBM10, DARS1, HSPA9, TGM1, ALPK3, TACSTD2, RPL7, RPS11, HDAC6, OTUB1, MCCC2, SACK1F, CPSF1, PRKAR1A, SNRPD1, TPR, RPL23, ACTL6A, IDH3G, ATP5MG,
MET, HK2, WDR6, WDR45B, PIP, BMP2K, DNAJC7, FAAH, UPF1, TMED2, PPA2, SLC25A4, WDR1, ADIPOR1, ATP6V1D, S100A16, NSUN2, ABCF1, SMARCAD1, NQO1, KCNG3, THOC1, MRPL53, PRRC2A, AGPAT1,
MLF2, IRGQ, PSMB6, SRSF7, RBM48, BRWD1, OXCT1, MAP2K3, IPO5, RXRB, BPNT1, SSUH2, MRPL14, CALR, ANAPC2, ARF4, SHANK2, RRP1, CLCA1, NUDC, AFDN, HIP1R, RPS16, TMT1A, SHMT1,
GATAD2B, ABCF3, CYP2U1, SERPINB4, ERBIN, CARM1, PRDX6, API5, BUB1, CEP290, ULK3, RCOR1, CBR3, ANXA2, VAMP2, PPP1CA, GRN, ZMPSTE24, PFKL, ERI2, PADI2, SLC25A1, DNM1, RPL32, ATRX,
CYP4Z2P, FABP5, AFG2A, AJAP1, OPHN1, CDC26, BACH1, TAF9, RAB11FIP5, BRD8, CAPZA1, INTS6, LANCL1, PLEC, SPTAN1, GLUD2, SRSF10, SSR4, SDF2, EXOC4, LETM2, S100A11, PPP1CC, MARCKS, CCAR1,
KRT77, DNAJB11, EPHA2, KIDINS220, GEMIN6, CPSF2, PSMD2, RO60, HBZ, LRRC1, MRPS34, DHX29, TOP2A, HAX1, CCN1, FN1, FTSJ3, CANX, RPSA, RPS17, ARF5, GOT1, MFHAS1, F8, INTS1,
PPL, NAPA, TWF2, PLS3, NUDT21, WWOX, ARPC3, BLM, PABPC4, PKP2, MAP3K11, GSK3A, GTF2I, RNF32-DT, HDHD5, ZBTB7C, TIMM9, EEF1B2, ABCD3, IDH2, METTL13, PCK2, PPT1, TOX4, RPA2,
DDX3X, PRDX5, EWSR1, FAM110B, PFKM, NONO, ISG15, MMP2, H2AC4, MCF2L2, XPO6, DDX46, AHSA1, NQO2, ZNF541, KRT13, DUT, ZNF586, LGALS1, STOM, VCAM1, PRPF8, CDK1, HRNR, BCAP31,
PSMD11, QARS, LOX, AP3B1, PTK2, STAT3, RASSF1, NEFM, SBNO2, SARS2, TPX2, GDI2, DDX23, NRG1, RPS6KA5, RPL30, PAK1, NAA38, ACTR1B, APMAP, RNH1, PDHA2, SEC24C, RAN, IPO13,
TTLL12, RANGAP1, ERC1, DDOST, HDAC2, KRT17, RPA3, CAPN1, IQGAP1, SURF4, ZNF326, RDX, TRABD2A, H2BC7, HSPA2, ANGPT2, FKBP5, LDHA, DDX41, PSMA5, H2BC3, SPTLC1, SNRPD3, SCAP, CHD3,
DNAJA3, KRT4, SRM, PGAM5, AFAP1, RPL10A, PPP5C, AP2A2, RAB33B, KIF11, H2BC5, KRT35, NIPBL, BLVRB, BAG3, EDC4, NSF, ATF2, MYH14, CTPS1, RPS21, UMPS, FLNC, TCP1, EXOSC6,
MRPL16, GANAB, TRRAP, SIN3A, YWHAQ, SEC13, DYNC1I2, KNL1, BRIX1, GET4, IGHG1, MCM5, ACTG1, BANF1, RPS6, ACTG2, RBFOX2, PSME4, AKAP8, EIF2D, PEA15, RPL12, MTA2, SLC25A3, SERTAD1,
PGAM2, CAMSAP2, HBG2, CTNNB1, LENG9, PDIA6, MSH2, TNK2, CPOX, SLFN5, GMDS, FIS1, FAM91A1, HNRNPD, NAP1L1, CCDC77, UBB, TUBB4B, FIP1L1, MDN1, HADH, SNRPB, PEF1, NDUFS2, ARID1A,
MORF4L1, LRPPRC, TP53, CCT3, ACACA, ARFIP1, HIGD1A, SART1, PDHB, AGO2, IPO9, SERPINH1, AP4B1, MAGEB10, CLSTN1, APRT, SEC23B, PKN1, NCOR1, PNPT1, ATP6V1G2, ILF3, ANKRD18A, FBXW7, LMNB1,
STBD1, RPS6KB2, GABARAPL1, FANCD2, MAGI1, DIS3, HMGB2, PRDX2, PTK2B, KRT16, FLG2, KRT15, POLG, H2BC14, DOK7, PRKACA, PSMB4, NAA15, ASB6, OXSR1, RAB2A, PALM2AKAP2, PSMD5, MVP, PPP2CA,
UBL4A, RANBP6, COXFA4, PCM1, EXO1, SRSF5, RPN1, SREK1, EIF3B, VPS4A, MYO9A, PNN, NIF3L1, ERBB2, DCTN2, HNRNPF, POP4, BCAR3, TAF2, LGALS3BP, PTPRF, WDR5, EHD1, CSMD2, CPAP,
MCM7, UBR4, CHD8, RALGAPA1, EPS15L1, KRT3, ASAH1, PRKAG1, CHMP4B, TUBA1B, COPB2, PACS1, HLTF, LRIF1, FAF1, CD44, RPL14, TEX10, G3BP2, MYL6, CIAO1, ALDH18A1, SF3B1, PCNA, PWP1,
SET, TBC1D15, ERLIN1, TANC2, RHOC, CASP3, ATP12A, APOA2, SNW1, EPPK1, TFG, LIMS1, NISCH, TMX1, TUBA1A, PLOD3, NPEPPS, ELF2, MYC, DOCK8, CDK4, SNRPD2, PPP1CB, HPRT1, GART,
LRRC47, CNBP, LSM3, HP1BP3, PSMD4, NPTX2, LGALS7B, AKT1, CAMK2G, GEMIN4, USP10, TLN1, SYMPK, RNGTT, SAP18, VCP, MAPK1, HCLS1, HADHA, FOSL2, ITGB4, PRXL2A, FH, RASSF5, RNPC3,
MOGS, VARS1, GSTM1, CBR1, CYP2C8, S100A10, IGLC1, FAF2, SMCHD1, HSPA4L, CEP55, GPRC5A, ITPR3, SRSF3, CAPG, PSMD6, YTHDF1, RAC2, UNG, MAT2A, SRSF11, CLASP2, MSR1, FUBP3, STRAP,
MRPS22, MUC5AC, ANLN, GLS, PDIA3, UBE2L3, FOLH1, VCL, GRWD1, POLR2A, OTUD4, HLA-A, STMN1, SMC1A, RFC1, DSG4, KRT6A, RUVBL1, CHD1L, SHROOM3, FBL, GRIA4, TKT, GSTM3, PDE4DIP,
DYNLRB1, MIB1, SEH1L, MDH2, TAF5L, ANXA7, SERPINB2, HSP90AB1, MAP1LC3A, MRPS23, MARK2, YWHAE, RBBP7, SYN2, EXOSC3, RBFA, CNOT12, HNRNPDL, ANK2, GNB1L, DDX19B, U2SURP, PRKCA, GLO1, CHD4,
MACROH2A1, P3H1, PSMA7, XRCC6, DIAPH3, YWHAG, GTF3C4, PDPK1, SYNPO, CCT4, RFC2, PFDN2, ABRA, GARS1, DDX39B, MYH7, FECH, AMPD1, ATXN2L, EIF4G1, STAT5B, EZH2, SEC22B, S100A9, UBE2N,
WDR62, MAP3K1, ARPC2, PHLDA1, RPS3A, VPS36, MED16, NEDD4, PSMC3, SERBP1, BAIAP2, COLGALT1, LAGE3, FBXW8, WBP2, GUCY2F, UBE3C, SNRPA1, HP, PIK3R2, KRT85, XPNPEP3, SMC6, G3BP1, POP7,
MACROD1, MRPL44, NFIC, SRI, DST, ARAP1, SCAF8, RBMS2, DAZAP1, LPCAT2, RNF130, PAK4, CDYL, PSMD9, ACIN1, SMARCA2, ZNF740, DAXX, ETV6, UBA52, ZNFX1, HCFC2, KRT7, MYO3B, KRT75,
PNP, RPL26L1, RPL11, TRIM28, CLEC11A, GEMIN2, HNRNPR, CDK5, SNX12, SAMD9L, STK24, ALDH3A2, NCAPH, GCDH, ACTR3, RBPJ, OBSCN, LDHB, BRF2, MAPK11, EIF4E, NDC80, PCBP2, VPS33A, VIM,
TGM3, VPS35, RPN2, YY1, PARVB, PHF20, RBMS1, SLC2A1, SYNCRIP, ANXA1, MYO1A, EEF1A1, EIF5A, OLA1, MAP3K7, NUP160, MORF4L2, ABCE1, CAMK1D, NNT, HAUS1, UTRN, EIF2S3, DYNC1LI1, KANSL1,
TRIM25, KRT71, HBE1, PKLR, TMOD3, EIF4A2, WASF1, NUP133, EIF3L, COASY, TNFAIP2, HNRNPA2B1, ACADVL, FASN, HNRNPC, NME1, ZNF207, RPS23, MYO1C, CSE1L, RBM15B, HMX2, PARVA, EXOSC2, XRCC5,
COPA, WDR33, CYFIP2, PDIA4, CPSF4, SLC25A11, TENM3, NOP56, RACGAP1, HSPA12A, SLC25A5, ORC2, KRT18, CDK5RAP2, MSH6, PSMC4, RPL13A, P4HA1, SF3B2, CDSN, SAFB2, TRIM41, RPS19, RPS27, CALML3,
CKM, INS, MAGEA6, CKB, LBP, MTPN, HSF2, HSP90AA2P, ZNF638, WASF2, H2BC13, SLC25A6, PTGES3, GOLGB1, STAU1, NELFCD, XRN1, GYS1, KANK2, SSR1, PSMB1, IRS4, HEBP2, TUBB4A, TRIP13,
DOCK7, YTHDC2, CTNNA2, RIOK1, COPB1, PSMB2, SHE, PLCB3, HSPE1, MAPKAPK3, NACC1, SHMT2, CAT, RBM22, FAHD1, PRPF40A, NFKB1, AURKB, SERAC1, BCKDHA, ANXA4, DECR1, BSG, RCN1, CALD1,
CDC27, MYH10, USP39, PSPC1, TAOK1, RPS4X, CTBP1, USP36, SRPK1, CTSD, BZW1, FNIP1, ABCB1, H2AC1, USP38, ACOX1, FOSL1, HNRNPA3, TOP1, ARFGEF2, TUBB2A, PASK, SLC7A5, ASS1, PTGS2,
TRIM21, SEC24A, RBM17, MZT2B, AIMP2, USP46, SLC25A13, RAD50, RPL26, PHGDH, MAGED2, KIF12, IST1, IQSEC1, ASNS, MYL1, CYFIP1, SNUPN, VDAC1, RPS15, WAPL, ACTA1, RAB7A, CSK, PCP4,
POLR2B, ADAMTSL4, RALY, SAFB, DOCK5, ADCY8, HACL2, POLR2E, RPS27L, BABAM1, PSTPIP2, CIRBP, NDUFA8, WRNIP1, DNAJB5, UPF2, NEK1, RTRAF, TNFRSF18, TYMS, GBF1, PRKCI, PKP1, AHCYL1, DDX20,
PUM2, JUP, CCNT1, RAB14, UTP18, UBR2, COX6C, EIF2B3, VPS33B, PDLIM4, ANXA5, SF3B3, NABP2, PTBP2, MTHFD2, SACK1D, GRB10, AIFM1, RCC2, THOC2, HASPIN, CHD7, ASB10, RRP1B, CLTA,
NUCLEOLIN, CDKN2AIP, IDH1, NELL1, FAM117B, ARL2, ENO3, IDH3A, CPLX1, RAD21, FHOD1, CAPZB, PITX2, ZNF703, FOXP1, CNOT4, CYCS, G6PD, SF1, CRISPLD2, LAMTOR1, TFAM, AK2, EIF3C, CSNK1E,
POTEH, MRE11, AIFM2, PPIP5K2, LYZ, GMFB, PHB1, FTSJ1, CPSF6, SLIRP, ECT2, SUSD1, CUL3, GLRX3, MAX, RAG1, ENKD1, IRAK2, RAP1B, TFRC, SEC16A

Link: http://www.ncbi.nlm.nih.gov/gene/3315
